GO term: protein insertion into plasma membrane
Species: Macaca mulatta
Database: Gene Ontology annotations
Description: The process that results in the incorporation of a protein into a plasma membrane. Incorporation in this context means having some part or covalently attached group that is inserted into the the hydrophobic region of one or both bilayers.
Identifier: GO:0098737
Parent terms: is a protein insertion into membrane
Aspect: biological process
Evidence codes: IBA biological aspect of ancestor; IEA electronic annotation

Genes annotated directly (1):
- MAL (mal, T cell differentiation protein): involved in, IEA; IBA
